Melanocortin receptor 4 (MC4R)
Therapeutic Target Database, successful target

Gene: MC4R
Synonyms: MC4-R
Class: GPCR rhodopsin
Function: Plays a central role in energy homeostasis and somatic growth. This receptor is mediated by G proteins that stimulate adenylate cyclase (cAMP). Receptor specific to the heptapeptide core common to adrenocorticotropic hormone and alpha-, beta-, and gamma-MSH.

Drugs by highest clinical status
Approved: Setmelanotide (agonist); Methylnaltrexone bromide (agonist); Bremelanotide (agonist)
Phase 4: Amylin (agonist)
Phase 3: AMG 386 (agonist)
Phase 2: PF-446687 (modulator); PMX-53 (inhibitor)
Phase 1/2: AP-1030 (modulator)
Phase 1: PF-07258669
Discontinued in Phase 2: PT-14 (agonist)
Preclinical: IDDBCP-150101 (agonist); Ro-27-3225 (agonist); Melanotetan II (agonist)
Investigative: MCL0129 (antagonist); 1-Methyl-4-(1-phenyl-ethyl)-piperazine (inhibitor); AMSH (agonist); C[Nle-Asp-D-Phe-Arg-Trp-Glu]-NH2 (inhibitor); Ac-YR[CE(1-Me-H)dFRWC]-NH2 (inhibitor); C[Thr-Tyr-Thr-His-DNaf-Arg-Trp-Thr-Ile-Pro] (inhibitor); His-DPhe-Arg-Trp (inhibitor); C[Ser-Tyr-Thr-His-Dphe-Arg-Trp-Thr-Ile-Pro] (inhibitor); BL-6020 (antagonist); ML-253764 (inhibitor); C(his-D-phe-arg-trp-Aoc) (inhibitor); Melanocortin-4 Receptor antagonist (antagonist); Ser-Tyr-Ser-Nle-Glu-His-Dphe-Arg (inhibitor); 1-Benzyl-4-methyl-piperazine (inhibitor); NDP-alpha-MSH (inhibitor); HS014 (antagonist); C(his-D-phe-arg-trp-Ahp) (inhibitor); AC-Nle-c[Asp-His-DPhe-Pro-Trp-Lys]-NH2 (inhibitor); THIQ (agonist); C[CO-o-C6H4-CO-Pro-D-Phe-Arg-Trp-Lys]-NH2 (inhibitor); C(his-D-phe-arg-trp-Ahx) (inhibitor); C(his-D-phe-arg-trp-Abu) (inhibitor); C(his-L-phe-arg-trp-Aoc) (inhibitor); MCL-129 (inhibitor); Ac-YR[CEHFRWC]-NH2 (inhibitor); D-Phe-Arg-2-Nal-NHCH3 (inhibitor); Ac-His-DPhe-Arg-Trp-NH2 (inhibitor); Ac-Nle-c[Asp-His-DNaI(2')-Pro-Trp-Lys]-NH2 (inhibitor); Hoo-Phe-Orn-Pro-hle-Pff-Phe-NH2 (inhibitor); MK-11 (inhibitor); C[Nle-His-D-Nal(2')-Arg-Trp-Glu]-NH2 (inhibitor); Ac-YR[CEHdFRWC]-NH2 (inhibitor); C[Nle-Nle-D-Phe-Arg-Trp-Glu]-NH2 (inhibitor); C[Nle-His-D-Phe-Arg-Trp-Glu]-NH2 (inhibitor); C[CO-(CH2)3-CO-Pro-D-Nal(2)-Arg-Trp-Lys]-NH2 (inhibitor); C[Nle-Glu-D-Nal(2')-Arg-Trp-Glu]-NH2 (inhibitor); Ac-R[CEHdFRWC]-NH2 (inhibitor); Tic-D-Phe-Arg-2-Nal-NHCH3 (inhibitor); Ac-dR[CEHdFRWC]-NH2 (inhibitor); C[Nle-Asp-D-Nal(2')-Arg-Trp-Glu]-NH2 (inhibitor); C[CO-(CH2)2-CO-Nle-D-Phe-Arg-Trp-Lys]-NH2 (inhibitor); Ac-YK[CEHdFRWC]-NH2 (inhibitor); MK-10 (inhibitor); Ac-[CEHdFRWC]-NH2 (inhibitor); Ac-His-D-Phe-Arg-2-Nal-NHCH3 (inhibitor); Ac-YR[CEHdFRWC]SPPKD-NH2 (inhibitor); Ac-Tyr-D-Phe-Arg-2-Nal-NHCH3 (inhibitor); C[Nle-Val-D-Phe-Arg-Trp-Glu]-NH2 (inhibitor); C[Nle-Pro-D-Nal(2')-Arg-Trp-Glu]-NH2 (inhibitor); C[Nle-Pro-D-Phe-Arg-Trp-Glu]-NH2 (inhibitor); Ac-YCit[CEHdFRWC]-NH2 (inhibitor); C[Nle-Arg-D-Nal(2')-Arg-Trp-Glu]-NH2 (inhibitor); Ac-YRMEHdFRWG-NH2 (inhibitor); C[Nle-Gln-D-Nal(2')-Arg-Trp-Glu]-NH2 (inhibitor); C[Nle-Val-D-Nal(2')-Arg-Trp-Glu]-NH2 (inhibitor); C[Nle-Arg-D-Phe-Arg-Trp-Glu]-NH2 (inhibitor); Ac-YR[CEH(d-2alpha-Nal)RWC]-NH2 (inhibitor); C[CO-o-C6H4-CO-Pro-D-Nal(2)-Arg-Trp-Lys]-NH2 (inhibitor); AEKKDEGPYRMEHFRWGSPPKD (inhibitor); Ac-YRMEHdFRWGSPPKD-NH2 (inhibitor)
Investigative: Ac-Nle-c[Asp-His-DNal(2')-Pro-Trp-Lys]-NH2 (inhibitor); NDP-SYSMEHFRWGKPVG (inhibitor); GPYRMEHFRWGSPPKD-NH2 (inhibitor); C[Nle-Nle-D-Nal(2')-Arg-Trp-Glu]-NH2 (inhibitor); Ac-YR[CEH(pCl-dF)RWC]-NH2 (inhibitor); Ac-YR[CEH(pF-dF)RWC]-NH2 (inhibitor); C[CO-(CH2)2-CO-Nle-D-Nal(2)-Arg-Trp-Lys]-NH2 (inhibitor); Ac-YRC(Me)*EHdFRWC(Me)NH2 (inhibitor); MT-II (agonist); 4-(4-butylpiperidin-1-yl)-1-o-tolylbutan-1-one (inhibitor)
